Organism: Homo sapiens
Source: Rat Genome Database disease ontology annotations
Evidence codes: IAGP association of genotype and phenotype

Genes annotated directly (2):
- HIRA (histone cell cycle regulator): IAGP from ClinVar PMID:25741868
- UBE2T (ubiquitin conjugating enzyme E2 T): IAGP from OMIM; IAGP from ClinVar PMID:25741868; IAGP from ClinVar PMID:26046368; 1 more

Disease: Fanconi anemia complementation group T
A Fanconi anemia that has material basis in compound heterozygous mutation in the UBE2T gene on chromosome 1q32.
Identifier: DOID:0111081
Synonyms: Fanconi anemia of complementation group T; FANCT
Parent terms: is a autosomal recessive disease; is a Fanconi anemia
